Organism: Saccharomyces cerevisiae
Source: YeastEnrichr library GO Biological Process 2018
Set type: genes annotated to a Gene Ontology biological process

Genes (21):
CMC1, COA1, COA2, COA3, COA4, COA6, COX12, COX14, COX15, COX16, COX17, COX19, COX20, FMP32, PET100, PET117, PET191, RCF1, RCF2, SHY1, TIM21

Gene set: respiratory chain complex IV assembly (GO:0008535)
